# adenyl-nucleotide exchange factor activity

Organism: Caenorhabditis elegans
Source: Gene Ontology annotations
Aspect: molecular function
Evidence codes: IBA biological aspect of ancestor; IDA direct assay; IEA electronic annotation; ISS sequence or structural similarity

Binds to and stimulates the hydrolysis and exchange of adenyl nucleotides by other proteins.

Genes annotated directly (4):
- unc-23 (BAG domain-containing protein): enables, IEA; IBA
- cas-2 (C-CAP/cofactor C-like domain-containing protein): enables, IDA PMID:28696540
- C34C12.8 (GrpE protein homolog, mitochondrial): enables, IEA; IBA
- T14G8.3 (Hypoxia up-regulated protein 1): enables, ISS; IBA

Genes annotated directly: enables, IBA (4):
Y38E10A.22, T24H7.2, bag-1, hsp-110

Identifier: GO:0000774
Parent terms: is a ATPase regulator activity
